dendrite morphogenesis
Mus musculus, miEAA, miRPathDB GO Biological process mature

microRNAs (2):
mmu-miR-142a-5p, mmu-miR-186-5p
